microRNA set: Sv2a
Species: Mus musculus
Database: miEAA, NPInter mature

microRNAs (9):
- mmu-miR-203-3p
- mmu-miR-133a-3p
- mmu-miR-133c
- mmu-miR-6240
- mmu-miR-148a-3p
- mmu-miR-1953
- mmu-miR-124-3p
- mmu-miR-133b-3p
- mmu-miR-880-3p
